GO term: parasexual reproduction with cellular fusion
Species: Candida tropicalis MYA-3404
Database: Gene Ontology annotations
Description: A type of reproduction in which new individuals are produced from two individuals, with the fusion of two somatic cells.
Identifier: GO:1990277
Synonyms: parasexual conjugation with cellular fusion
Parent terms: is a reproductive process
Aspect: biological process
Evidence codes: IEA electronic annotation

Genes annotated directly: acts upstream of or within, IEA (6):
- CEK1 (mitogen-activated serine/threonine-protein kinase)
- CEK2 (Cek2p)
- CPH1 (homeodomain family transcription factor)
- CST20 (mitogen-activated protein kinase kinase kinase kinase)
- HST7 (mitogen-activated protein kinase kinase)
- WOR1 (transcription factor WOR1)
